microRNA: hsa-miR-25-3p (part 1 of 3)
Species: Homo sapiens
Database: DIANA-TarBase v9

Targets supported by CLASH (11):
- YBX1 (Y-box binding protein 1)
- DEAF1 (DEAF1 transcription factor)
- RPL7A (ribosomal protein L7a)
- ANKRD18A (ankyrin repeat domain 18A)
- NDE1 (nudE neurodevelopment protein 1)
- SYNPR (synaptoporin)
- NDUFAF3 (NADH:ubiquinone oxidoreductase complex assembly factor 3)
- H2BC18 (H2B clustered histone 18)
- STING1 (stimulator of interferon response cGAMP interactor 1)
- CNOT11 (CCR4-NOT transcription complex subunit 11)
- DKK4 (dickkopf Wnt signaling pathway inhibitor 4)

Targets supported by CLASH, Chimeric fragments, HITS-CLIP, PAR-CLIP, qCLASH (1):
- ITPRID2 (ITPR interacting domain containing 2)

Targets supported by CLASH, HITS-CLIP (8):
NSMCE3 C2CD5 PDK2 NPM1 PGRMC1 PHB2 STAG1 TNPO2

Targets supported by CLASH, HITS-CLIP, PAR-CLIP (11):
ANKIB1, CEP85, DENND5A, EXOC6B, FNDC3B, RBM27, SIK1, SRPRA, SRRM2, TLN1, UBAP2L

Targets supported by CLASH, HITS-CLIP, PAR-CLIP, qCLASH (3):
DUSP5 UBR1 ATP2A2

Targets supported by CLASH, HITS-CLIP, qCLASH (1):
TVP23B

Targets supported by CLASH, PAR-CLIP (1):
- CDK4 (cyclin dependent kinase 4)

Targets supported by Chimeric fragments (9):
IMPDH1, RIMOC1, CDCA4, ZNF503, SLC1A5, BTG3, MKKS, FGFR1OP2, ZNF585A

Targets supported by Chimeric fragments, HITS-CLIP (25):
MATN2, PPP1R3B, KBTBD8, KIF5C, RAB5A, DCP1A, RFX1, WEE1, IKZF4, ITPKB, SLC9A2, SLC16A1, ADAMTS1, ZNF585B, ASB3, GLCE, PHF3, ZNF792, NFE2L2, RUNX1T1, LDB1, DARS2, XPNPEP3, SLX4, CALR

Targets supported by Chimeric fragments, HITS-CLIP, Luciferase Reporter Assay, PAR-CLIP (1):
BCL2L11

Targets supported by Chimeric fragments, HITS-CLIP, Luciferase Reporter Assay, PAR-CLIP, qCLASH (1):
MDM2

Targets supported by Chimeric fragments, HITS-CLIP, PAR-CLIP (87):
- ABHD5 (abhydrolase domain containing 5, lysophosphatidic acid acyltransferase)
- ANP32E (acidic nuclear phosphoprotein 32 family member E)
- APPL1 (adaptor protein, phosphotyrosine interacting with PH domain and leucine zipper 1)
- ARF1 (ARF GTPase 1)
- ARID2 (AT-rich interaction domain 2)
- ARK2N (arkadia (RNF111) N-terminal like PKA signaling regulator 2N)
- ATP6V1B2 (ATPase H+ transporting V1 subunit B2)
- BUB3 (BUB3 mitotic checkpoint protein)
- C19orf12 (chromosome 19 open reading frame 12)
- C5orf24 (chromosome 5 open reading frame 24)
- CCND2 (cyclin D2)
- CCSER2 (coiled-coil serine rich protein 2)
- CLCN5 (Cl-/H+ antiporter 5)
- CNIH1 (cornichon family member 1)
- COG3 (component of oligomeric golgi complex 3)
- DDHD2 (DDHD domain containing 2)
- DENND6A (DENN domain containing 6A)
- DNAJB9 (DnaJ heat shock protein family (Hsp40) member B9)
- DSG2 (desmoglein 2)
- DYNLL2 (dynein light chain LC8-type 2)
- E2F3 (E2F transcription factor 3)
- ETFA (electron transfer flavoprotein subunit alpha)
- FAM135A (family with sequence similarity 135 member A)
- FAM241A (family with sequence similarity 241 member A)
- FHL2 (four and a half LIM domains 2)
- FKBP1A (FKBP prolyl isomerase 1A)
- FOXA1 (forkhead box A1)
- FOXN2 (forkhead box N2)
- HACD3 (3-hydroxyacyl-CoA dehydratase 3)
- HCN2 (hyperpolarization activated cyclic nucleotide gated potassium and sodium channel 2)
- HIPK1 (homeodomain interacting protein kinase 1)
- HIPK3 (homeodomain interacting protein kinase 3)
- HIVEP1 (HIVEP zinc finger 1)
- HSPA4 (heat shock protein family A (Hsp70) member 4)
- KLF5 (KLF transcription factor 5)
- KLHL15 (kelch like family member 15)
- LATS1 (large tumor suppressor kinase 1)
- LATS2 (large tumor suppressor kinase 2)
- LRCH1 (leucine rich repeats and calponin homology domain containing 1)
- MAP1B (microtubule associated protein 1B)
- MAP2K4 (mitogen-activated protein kinase kinase 4)
- MAPK8 (mitogen-activated protein kinase 8)
- MMADHC (metabolism of cobalamin associated D)
- MOAP1 (modulator of apoptosis 1)
- NEFL (neurofilament light chain)
- NEO1 (neogenin 1)
- NF2 (NF2, moesin-ezrin-radixin like (MERLIN) tumor suppressor)
- NFYB (nuclear transcription factor Y subunit beta)
- NIBAN1 (niban apoptosis regulator 1)
- OAZ1 (ornithine decarboxylase antizyme 1)
- OTUD3 (OTU deubiquitinase 3)
- PAPSS2 (3'-phosphoadenosine 5'-phosphosulfate synthase 2)
- PDCD10 (programmed cell death 10)
- PEAK1 (pseudopodium enriched atypical kinase 1)
- PEG10 (paternally expressed 10)
- PLEKHA1 (pleckstrin homology domain containing A1)
- POLE3 (DNA polymerase epsilon 3, accessory subunit)
- PPP4R2 (protein phosphatase 4 regulatory subunit 2)
- RHPN2 (rhophilin Rho GTPase binding protein 2)
- SAP18 (Sin3A associated protein 18)
- SIX4 (SIX homeobox 4)
- SLC25A16 (solute carrier family 25 member 16)
- SLC39A6 (solute carrier family 39 member 6)
- SLC4A8 (solute carrier family 4 member 8)
- SLC7A1 (solute carrier family 7 member 1)
- SLC7A11 (solute carrier family 7 member 11)
- SLC9A7 (solute carrier family 9 member A7)
- SOX4 (SRY-box transcription factor 4)
- SPCS3 (signal peptidase complex subunit 3)
- SYDE2 (synapse defective Rho GTPase homolog 2)
- SYNCRIP (synaptotagmin binding cytoplasmic RNA interacting protein)
- SYNJ1 (synaptojanin 1)
- TARS1 (threonyl-tRNA synthetase 1)
- TENT4A (terminal nucleotidyltransferase 4A)
- TRIM36 (tripartite motif containing 36)
- TTC9 (tetratricopeptide repeat domain 9)
- UBE2W (ubiquitin conjugating enzyme E2 W)
- UBE2Z (ubiquitin conjugating enzyme E2 Z)
- USP28 (ubiquitin specific peptidase 28)
- VMA21 (vacuolar ATPase assembly factor VMA21)
- YWHAB (tyrosine 3-monooxygenase/tryptophan 5-monooxygenase activation protein beta)
- ZCCHC14 (zinc finger CCHC-type containing 14)
- ZFP36L2 (ZFP36 like 2 zinc finger CCCH-type)
- ZFTA (zinc finger translocation associated)
- ZFYVE21 (zinc finger FYVE-type containing 21)
- ZNF711 (ZFX family zinc finger ZNF711)
- ZNRF2 (zinc and ring finger 2)

Targets supported by Chimeric fragments, HITS-CLIP, PAR-CLIP, qCLASH (9):
EIF1 DTL FNIP1 KLHDC10 REXO1 MARS1 UBXN4 CAND1 CIC

Targets supported by Chimeric fragments, PAR-CLIP (6):
NUCLEOLIN, LONRF3, CLN8, VCF1, ZNF595, DPY30

Targets supported by Chimeric fragments, PAR-CLIP, qCLASH (1):
NCBP3

Targets supported by HITS-CLIP (4097):
TFB1M, TMEM181, ENSG00000267120, UNC45B, ACVR2A, HADH, CAT, VWF, RCC1L, BTBD3, GTF2H3, UNK, TNS1, ENSG00000288674, CEMIP, NFYC, TUBA1A, SETDB2, TIAL1, DNAJC21, LRIG1, TBC1D2B, RANBP9, PAPOLG, ZNF12,
ADCYAP1R1, SRL, ZZEF1, HRH2, TIMM29, ZNF594, CHSY3, ARMCX1, NUP58, ST3GAL5, NCAPG2, ZBTB18, ISOC2, SALL1, ENSG00000289694, ZC3H12D, ABAT, ERMP1, BBS5, CHST14, PSD, SET, PRLR, ZNF704, CUL1,
PKIB, SEC31A, HSPA1L, VEPH1, RAP2C, CPLX1, UPP2, GABRA4, OAT, TDG, KIF3C, PPP1R2, ARF3, PPP3CB, ENSG00000285816, TTL, B3GAT1, SLC66A2, ENSG00000261832, MOCS2, FAM13B, ADIPOR2, IRX3, CACNA2D1, MAP4K2,
CFAP298, ATP2A3, POLR1E, NID2, NALCN, EML1, LONRF1, CTRB2, MTHFD1L, ZNF66, CMTR2, CBFA2T2, GPRIN3, UBE2QL1, SFRP4, ENSG00000288721, GPRC5B, XKR7, UBE2A, UEVLD, KIAA0319L, ZNF407, COG4, LRIG3, ANAPC13,
LRBA, RELN, ANGEL1, DUS4L-BCAP29, NEDD4, CCDC71L, NEXMIF, TMED5, DR1, STAT3, CRELD2, HEATR6, NCOA7, ZNF622, NMT2, ZNF276, EFHD2, TENM2, LPGAT1, YTHDC1, ADI1, MCM3, UBE2O, CYCS, PTPN12,
ENSG00000267561, ARMCX5-GPRASP2, DEPDC1B, ESR1, UTY, CHCHD1, ENSG00000268173, RHOC, ANAPC11, AKT3, CHGB, CALCOCO2, GPR161, MKX, NTRK2, COX18, EMC10, SLC25A19, HIF1A, FABP5, PGBD1, FRMPD3, SLC25A40, RBMS3, PRR3,
FNBP1L, CDCA2, TBC1D9, BCL2, HIP1R, ZNF234, ENC1, LIFR, LNX2, APLNR, EPM2AIP1, ATIC, PTPRO, ENSG00000289697, MAN2A2, CELF3, DPYSL5, RPP25, SRXN1, FILIP1, PTPRB, ZNF224, RBM48, TMEM255A, PROX1,
RBMXL1, RNF152, CEP350, BLOC1S4, ESYT1, VKORC1L1, LOXL4, LAMA4, NKX2-3, PTPRM, MPZL2, ADGRG6, ZNF697, COX7B, PDE3B, IDS, TVP23C, CFP, GUCD1, NKRF, SLC12A8, TP53BP1, MRPL9, CNTNAP1, ZMPSTE24,
SPTLC1, CD63, OTUD1, RNF150, CTNS, ZXDB, MACIR, ACAA2, MYRIP, UBE2Q1, PSMD9, SEC31B, CNTN3, ENSG00000284946, ST8SIA2, CDH2, DTD2, PAGR1, CDC16, EVI2A, C3, TNK2, FBRSL1, CEP57L1, EPS15,
PAPSS1, RAD50, MTMR10, IPPK, PPA1, SRRM1, ROBO1, LRRC1, SNRPN, UBE2F, TUBD1, ZNF667, EPHB4, DPY19L1, VEGFC, RSBN1L, LIMK1, KIF11, NNT, PTPN4, OPTN, ELAVL3, DCTN1, CDS1, TNFRSF11B,
SACK1B, ADAMTSL1, SUPT4H1, AMOT, SLC6A15, LRRC75B, HSD17B7, RSPRY1, SH3RF3, SPPL2A, ASTN1, PRSS2, DHX33, DUSP16, ZNF610, SPG7, DKK3, PARD6G, FBXO45, IGIP, ZNF487, SYNE4, RAPGEF4, SCN2B, AKAP11,
HCFC2, AJAP1, CENPU, PLEKHF2, ARMCX3, ENSG00000250264, BLNK, PREX2, XRN2, METTL14, CCN2, PIK3R3, TGIF2-RAB5IF, PPP4R4, SDHA, TTLL4, MYRF, PLXDC2, NES, YEATS4, TBC1D8B, NEK4, SYT4, MYO6, CHMP4C,
MED12L, NUDT16, PDE8B, SUSD6, ZNF786, CEP295, PLAT, AGAP2, ENSG00000283761, TLE3, SERPINB1, C18orf54, PIK3CB, ASTN2, ITFG1, GPD1, MKRN2, PCF11, H1-5, CEND1, FASTKD2, SLC35G2, ERBB4, UNC80, SPAST,
CADPS2, ENSG00000282278, RYR2, FBXO34, GLCCI1, PPP2R3A, EPHA3, PSMC6, VDAC2, TCIM, UTP25, ERC2, SLC16A9, AFF1, MICALL1, DDX25, THTPA, MPHOSPH8, VAV3, PREP, ZNF805, DDAH1, LRRC4B, RPTOR, GIMAP7,
ZNF480, UBE2D2, DCLRE1A, SULT4A1, KLK1, MTSS2, NDUFA9, ZNF485, HIF3A, CD163, PPP1R2B, GALNT1, BAMBI, GALK2, MDH2, FKBP2, SMOC2, EZH2, SFT2D3, WDSUB1, ENSG00000255330, DORIP1, SRRD, TRERF1, H4C6,
RAD51D, PBK, UTP6, EML5, DGKI, ANKRD1, PSMB2, MAPK1, ENSG00000280893, TMTC2, CMTR1, GPR137C, WASF1, PCDHGC4, CRIPT, SHLD3, TBX15, PKD2, ENSG00000255872, NEK9, MRPL23, MRPL35, BACH2, UBLCP1, GLDN,
ASIC1, TC2N, FLRT3, CSRNP1, CSTF2, SGIP1, CLPX, SLU7, CHRDL1, CELSR2, POU3F3, AKAP9, VWA5A, HSPA1B, ATL3, GFRA1, KITLG, PPFIA2, GAS7, ADAM9, RABGGTA, ACYP1, ENSG00000291313, EIF3CL, DDOST,
COL5A2, PGP, PCDHAC2, SCML1, FGL1, UBE2D4, NUP98, HRK, ASB1, FRS2, PAX6, ZNFX1, ENSG00000258465, ZNF354C, WASF3, C1orf198, CCP110, ZKSCAN5, DENND2B, RHOQ, MLH3, PPARG, FAXC, PPIL4, TRADD,
RNF126, ENSG00000285000, UGGT2, BMP1, MAGEE1, PKN2, AP2M1, GLRB, HLTF, SLITRK4, DNAJC12, RAB1B, HIGD1A, GRIA2, CLTB, HEBP1, HOXD1, STAU2, DCAF17, SAMD8, SOX6, ZNF592, DTWD1, ENSG00000267618, ATP6V0A1,
KLHL17, EXT2, TTLL7, PDGFC, IQSEC1, XIRP1, CFLAR, MAGI2, FBXO38, ADCY6, IGSF9, ACAD8, SNPH, ZNF382, MPP4, CNDP1, TRIM24, ACO2, NOTCH2NLC, CTTNBP2NL, CARNMT1, ENSG00000256861, NUDT12, KLF9, SEPTIN10,
ITGBL1, KRAS, GABRB1, RALYL, ACSF3, NAPG, PPFIA1, TTC12, ANK2, SRP54, UNC13D, IFNAR2-IL10RB, TRAPPC1, PALLD, CCNC, CEBPD, GYG1, STXBP5L, MARCHF7, MOB4, DGKD, IQCB1, PEDS1-UBE2V1, HSPA13, PDSS1,
MCM4, HBEGF, MED24, CLIC5, CEP68, KLF12, CSTF2T, FRZB, PHF21B, NDP, ENSG00000284952, CEP192, GPR4, C2CD2L, HEPH, DMTF1, EIF2S3, SLC15A2, TMTC3, TRIM39-RPP21, MAMLD1, PRKCH, ENSG00000255639, TADA2B, SCAMP1,
SNX2, NAMPT, ARHGEF38, PCSK2, SRSF11, ALG10B, SOD2, ARPC3, FBXO10, ARHGEF19, ZWILCH, BYSL, FZD1, PIGX, SEC23IP, IFT22, RETREG1, ADGRA3, ENSG00000289685, SORL1, LMLN, DLG5, BTBD9, GIGYF1, DOCK3,
ZFP37, AFAP1, CCZ1B, THADA, ESYT2, ERBIN, TRAPPC8, LSM8, RTKN, DTX4, TFE3, BZW2, DTX3L, HSDL1, DENND4C, ZNF484, SGMS1, DNAJA4, UBR2, IFRD1, CX3CR1, CNOT2, KLHL3, COQ2, ZNF445,
PSAT1, NUP88, E2F2, PARP4, PXMP4, CTBP1, NDRG4, HNRNPUL2-BSCL2, PTK6, TRMT5, INO80, RCAN2, ZNF611, ATP7B, NR6A1, SCLT1, NTM, TMX4, DCTD, CDADC1, RIMS2, NXF1, OLA1, TPGS2, MED12,
NADK, IGFBP5, C8orf34, NTS, ACVR1, RUFY3, MRPL15, NR1D1, CEP97, GREB1, SLC6A1, NEU1, FBXO5, RELA, ITCH, SH3GL2, ELMOD2, SELENOO, MACROH2A1, SLFN11, TOP3B, SYPL1, NCAPD3, SPDL1, FBLN1,
WDR13, BHLHE41, FSTL1, TDP1, DNAAF11, LMTK2, BMP4, MFSD6, CBR3, CMTM4, TBC1D30, MMP3, FBXO3, RBM41, CNOT9, LRTM2, LRRC17, PSAP, SYNPO2L, NTMT1, SERPINE2, CNTN4, NECTIN2, CRYBG1, FN3KRP,
SNX11, RHCE, ADAMTSL3, ENSG00000258790, GRIN2A, CHL1, PLS1, PLA1A, TMEM167A, VPS11, USP25, RNF175, FGF14, GIGYF2, SCFD1, ABHD10, HDLBP, FLYWCH1, WIZ, AKT2, SRFBP1, NEUROD6, HIP1, BEND6, FLT1,
NRK, SLC29A1, BARD1, STAT5B, RWDD1, APLF, AK4, PANK1, FUNDC1, PSD4, FAM20C, INTS4, FAM120C, CA4, JAK2, ST3GAL2, VAMP4, ENSG00000285953, DDX18, KIN, NCALD, IBTK, ANKRD42, SLC25A24, MAP3K8,
AP3M2, PCDHB12, FNBP4, RNF138, WNT5A, LUC7L3, SPRYD3, ZDHHC17, ZBTB11, MAP3K13, SEH1L, SHANK1, CARF, VAMP2, GALNT10, UBR3, COMMD7, CTSB, ENSG00000285982, CAVIN2, MRPS5, FBXL16, OPRL1, PM20D2, SLC30A4,
SMIM5, THAP10, PTP4A1, TMOD2, ZNF10, TDRD1, RASGRP1, TMCC2, MTIF2, ENSG00000255339, ATP11B, ZNF606, RGMB, KIT, TMEM107, ZNF740, TRPV2, RSRP1, RAB5IF, LDAF1, ZNF615, CGNL1, ACSL6, TYRO3, NFKBIZ,
EPHX2, EXOC6, PFDN4, PNMA2, METTL5, LPIN2, RP9, ECI2, PNRC2, APRT, KCNA1, SRSF5, MRPS23, CHST15, RASL11A, AFG2B, DCAF10, ATP6AP2, DCLK1, RNF8, SLC35B4, KCNJ8, RNF166, THAP2, CAMK2A,
CTDSP2, PHF19, MLLT6, TSPAN2, TGFBR2, POT1, ZGRF1, FANCD2, RPL35, PARG, PCDH11Y, ZNF396, ERAL1, MANSC1, GTF3C3, GGNBP2, MSH3, PMF1, PLEKHA2, LARGE2, ATP5F1D, KATNAL1, DZIP3, FMN1, ENSG00000288637,
ZNF605, SLC35E1, RAD51, AP2A2, RNF130, ARMC10, USP20, ITM2C, C11orf68, MRFAP1L1, NPTXR, ATF7-NPFF, PLSCR4, ZNF436, PDLIM5, RSPH3, MYLK, MIS18BP1, PITPNB, FBXO7, ALB, BZW1, KCNC2, SLC16A14, ZC3H14,
ADAP2, ALDOC, ARHGAP42, ENSG00000260342, RAP1A, MLEC, MTCH1, PIP5K1A, CACNG4, GGA3, OGDHL, NFKB1, PPP4R3A, SPATS2L, ST3GAL1, UPF3B, PCDH17, NBEAL2, CIB1, NPAT, DHTKD1, VPS54, UBAP2, PPP2R5E, STAC,
NR2F1, LOXL2, PPP1R21, KLHDC2, TDP2, GNA13, CEP70, ERF, PECAM1, IQGAP1, DUSP2, CENPS-CORT, MAGT1, NSUN5, RNF217, PURB, ZSCAN25, SGK1, TRUB1, SFXN5, CLASP2, TPP1, STIM2, WDR75, GAD1,
SLC22A3, UBAC2, ZC3HAV1L, RASGRF2, SH3GLB1, RASEF, SFSWAP, NAPB, SKI, TLE4, SMARCA5, RAB3IP, UCHL3, CHCHD4, MYG1, BTF3L4, ZNF530, USP16, TCF25, REEP1, ARID4A, ABCB6, EPHA4, PTK2, GNAI1,
LMBRD2, AEBP1, THSD4, RPS16, ARRB1, ALG9, ENSG00000288894, ANKRD40, AACS, CACNB4, ACOT13, SMAD6, CHRNA2, KIAA0586, KBTBD11, NAV2, FTO, PTGR2, SEC23A, RYR3, IMMT, BUD23, FBXO9, FMC1-LUC7L2, EDC4,
TENM4, MEGF9, ORC4, KCNA3, KBTBD11-OT1, ELK3, RNF26, CASKIN1, ENSG00000259753, SDAD1, CDC20, STRN3, MAN1A2, MTHFSD, ICMT, INTS9, RASD1, CAST, ENTREP2, LIG4, NUP160, RNF214, SPOCK1, NRP2, MTFR1L,
TAB3, PPIH, ZKSCAN4, BIN3, ENSG00000241489, HACL1, GDPD1, FANCI, SEPTIN7, TNS3, ZMIZ1, CCDC102A, FCGBP, NUP155, ALDH5A1, TOM1L2, ZNF160, RPL7, ETAA1, ATG4C, GREM1, WAPL, EPB41L4A, ARL14EP, NEIL3,
NGFR, CLTCL1, FOXP2, THAP1, ERCC5, RTKN2, KANSL1L, AGRN, ABCA12, CCNB1, ANO6, PIAS4, DOK6, HK1, TRIM65, UTP14C, ADGRE5, HOXC10, EIF4G3, STRAP, RBM24, HSPA12A, ACAD10, ENSG00000259529, JAZF1,
TMEM200C, XTBD1, MYBL1, TCAIM, ADGRL3, RAD18, SRD5A1, FLRT2, PHKA2, STK38L, PPARA, C7orf25, GIPC1, SEPHS2, SUSD2, PPM1F, SBDS, HELQ, BCL6, AMPH, HNRNPLL, C6orf120, DAAM1, COQ6, IPCEF1,
DYM, EPB41L5, TTLL3, PCDH19, MAP2K6, NPLOC4, ABCA2, STMN2, SYNRG, KCNS1, CSTF3, CEP128, ENSG00000284341, CWC22, HASPIN, CHML, DSG1, UGT8, ENSG00000284969, ID4, CCNL2, ATPSCKMT, YIPF1, SNAP91, FOXO1,
NOTCH2NLR, CEP126, RSPO2, HHIPL1, LNPK, ABCG1, ZNF284, TFPI, EMP1, PLEKHG4, FZD7, ITPR2, FXR2, PGM1, PVR, SPRYD7, ENSG00000285943, ZNF287, RSAD1, MAPK9, HP, UXT, ZBED1, CCDC25, CALCRL,
AGTPBP1, AAAS, NAP1L5, CCDC91, CKAP2, MSANTD3-TMEFF1, TIAM1, RNASE6, STAB1, PECR, LTAP1, DOCK8, MYOM1, RPP30, ANKMY2, SFXN1, KCNV1, LRP5, RGCC, MBNL2, ENSG00000268083, NT5C3B, ANKRD34B, RUVBL2, USP48,
FZD4, ENSG00000269693, CEP55, TLCD5, WDR7, AGFG1, TTN, RBBP9, DAZAP1, AKAP6, CMAS, NRDC, ARHGAP5, ING2, RALGPS1, VAPB, CTSF, GNAI2, NSMAF, MED17, TPP2, SLC24A2, PPP2R2D, MEX3B, DNASE1,
SLCO1A2, PIK3R4, RETSAT, LIN7C, UBE2J2, ZNF398, MYOM2, DRC5, ENPP2, RGS5, UQCRC2, CEPT1, DDHD1, SLC23A2, PIK3C2B, MAGEF1, ENOX2, ENSG00000257341, PGAP1, ZFY, C2CD4C, FOXO3B, ZNF223, ACSL4, CHST3,
FSD1L, RASSF2, ENSG00000269242, CIBAR1, HMGCS2, DRP2, SYDE1, WDR11, TMEM35A, ASXL3, KLF10, NEK10, PITPNC1, MICAL3, RAB11FIP4, GGCT, CHTOP, UBE4B, PDE1A, INTU, NECAB3, APOL1, CHST2, AIFM1, LMOD2,
DIRAS1, MTSS1, ENSG00000288000, LONRF2, WNK3, CNTN1, N4BP2, PLXNA4, UBE2B, SMG8, CLGN, HECA, EXOC8, ZNF672, LYST, BMERB1, NCAM2, KNTC1, CRTAP, CYP24A1, MPHOSPH9, CTTNBP2, CLASP1, PSD3, AMMECR1L,
ZNF808, ILDR2, COLEC12, MAP2, LIPT1, ANKHD1-EIF4EBP3, ABCC5, RNF180, ODR4, GRIK3, DLGAP2, CUL5, ZNF624, POPDC3, EXOC2, RPIA, UBXN7, PROKR2, SCN1B, SLC2A13, ADCY5, C9orf72, VAC14, APC2, MSRB2,
NEDD1, ENSG00000285897, MACO1, C2orf68, ZNF521, DNAJC15, BTRC, CYLD, PREX1, YTHDC2, NWD2, OXNAD1, TENM1, ARHGAP20, CTSL, ORC2, ATF3, TCOF1, MAP2K2, GRB10, DSP, ATP6V0A4, PLEKHA7, SLC25A27, TSG101,
DYNLT1, FOXK2, FGFR1, MARCHF4, ZNF639, CCDC85A, PRMT2, ENSG00000285404, SPTY2D1, EBF1, STAM2, CHRM3, RNF2, ZSWIM7, MTMR4, KNDC1, IRF9, DAGLA, STX1A, CASC3, ATXN2, ARSD, ZFAND2A, SRP68, SOCS4,
CLEC4E, TCP11L2, SIM2, CHRNA7, FANCL, EXOC3, SMC5, CENPI, CSNK2B, CYBB, PGAM4, WSB1, CHPF, TRDMT1, ACAT2, DPY19L3, PLPPR1, TMEM268, SLC22A15, TMEM243, PAIP2B, NUP93, DNAJC7, CISD3, ZNF449,
FAR2, HS6ST2, CALD1, RBBP7, NUDT10, NAT16, CS, CORO2B, PPIF, MTUS2, SCRN1, CDK17, ARMC5, AIRIM, POLR3D, MASTL, AHRR, PCDHGA12, VAMP3, ZNF684, GBA1, PTBP1, PLCG1, NAAA, THNSL1,
MYO5B, KCNJ5, ENSG00000254706, SETBP1, KCNT2, NKD2, ZSWIM6, IGF2BP3, FGD1, ACTR5, SORT1, PNPLA3, FAM171A1, DLD, GSR, HMCN1, AKTIP, MYO10, NAA60, DBR1, SLC2A3, SPOP, SPRY3, RAP2B, TRIR,
RHBDD1, ENSG00000257390, OTUD7A, TTPAL, CRTC1, SPON1, CCND3, CD151, EIF1AY, SPIDR, TESPA1, B3GNT2, FNDC10, ENSG00000203546, PTPRN, KIF14, DPP10, MED30, DFFA, PSME1, BTBD7, ENSG00000213204, SCRN3, GRIA1, ENSG00000288725,
ZDHHC23, GRIN1, TGFA, CLK3, RGS8, STIM1, HOXA11, YPEL2, TCF12, COPS7B, PLAA, ANO8, IARS2, ROCK2, DENND4A, DDX60, XKR4, ETS1, ING3, ABCA8, RTCA, ZNF180, GLO1, NYNRIN, HELLS,
ZNF75A, GAS2L3, ARHGEF10, HNRNPH2, CDK5, FTSJ1, TSHZ2, ZC3HAV1, TSPYL4, BBS7, CYP1B1, LLGL1, SHB, RBM39, CTNNBIP1, PPP1R3D, RORB, ZKSCAN8, DIMT1, SS18L1, C22orf39, FBXO36, TMEM87B, ZBED8L, ZC3H11A,
ERMN, RAB4B-EGLN2, PNLIP, TMEM144, TENM3, TRMT61A, CLDN1, AP5M1, SND1, ARHGEF26, AXIN1, TEAD1, PLB1, ENSG00000288914, PLPBP, CAMK1D, CACNA1C, SIRT4, ATF7, GPATCH11, WASHC2A, DIRAS3, LSM7, FGF1, ZNF841,
ZC3H12A, SMAD9, NDUFS6, MOSPD2, GTF2E1, PRRG1, HIBCH, TANGO6, LRRC10B, SEMA4D, RBPMS2, PRKAR1B, CSRP2, TAF2, ZC3H6, LRRC8B, SRPK2, RPS6KA3, IMPACT, CNR1, SV2B, VPS45, CCDC28A, GPR34, SYP,
OTUB1, ESPL1, KIAA0408, PLXNB1, DLG4, ZNF502, ST3GAL6, PTPRU, MFN1, FXYD3, ZNF106, MAN1C1, ERC1, SLC30A9, IRF2BP2, NFATC2, TSPAN12, CACNG7, CORO1A, MBD5, ZNF710, TIMM17B, ZBTB24, SLIT2, ENSG00000285130,
CAMK4, P4HA1, NRAP, DGKA, DPY19L2, DDX54, HEATR1, MGAT2, PTPRG, SPRING1, CLSTN1, MARS2, SMYD4, ADCK2, TTBK2, CDKAL1, CKMT2, MEMO1, APOBEC3B, ARHGAP32, PYROXD2, AMZ2, RARB, TMEM214, PDGFB,
IFT38, ALCAM, TXNDC15, ENSG00000281938, TEAD4, HOOK3, PTBP2, FAM193A, ZDHHC18, NR2C2, TRAPPC11, RPL9, PRKCI, EIF2AK1, MAP2K1, DOK4, HDAC3, ZFP28, DNMT1, KBTBD6, NADK2, KLHL5, VPS18, CMPK1, COMMD10,
TCF7L2, PPP6R3, FBXW2, PARP8, FRMD4A, CRYBG3, NINL, FDX1, PCLO, EFCAB13, IMMP1L, FMNL3, MYEF2, WDR54, PXDC1, SLC35C1, PHF14, TBR1, CCPG1, TNFRSF1B, ZNF189, HMOX2, TRIM26, SLAIN1, FHL1,
RTF1, HSPA2, XIAP, SFN, PRKCA, GGA2, UBE2L6, CDK5RAP2, SH3GL3, LY6K, DPH1, ST20-MTHFS, RFX3, ENSG00000291302, TXNRD1, ZFAND5, AP1B1, KRIT1, SYT11, DDX1, ABCA3, VTI1B, UNC45A, RNH1, HS2ST1,
PDCD6-AHRR, PCGF5, DCK, ENOX1, MACROD2, COL27A1, ENAH, ERCC6L2, RNF25, REPS1, RNF149, SHANK2, SGPP1, ITGB6, ENSG00000284431, CDS2, SNAPIN, HNRNPAB, INTS7, ACAP2, GTF2H1, PRRC2C, MINDY2, PITPNM2, VAMP7,
PHLPP1, NR3C2, MYH14, HRH1, HNRNPF, CNOT7, BSG, NCK1, THAP9, HS6ST3, SERPINA3, GBP2, AKR7A2, NFX1, ZNF608, PPP4R3B, HHEX, KIAA0825, ENSG00000258989, C2CD3, HELB, OSBPL10, ZNF674, PRKCE, MCOLN1,
DCX, RRM1, RNF145, EIF1B, ZFYVE26, RIMKLA, RNPEP, EFNB1, NDFIP1, ENSG00000273167, OGA, PCNX2, LTBP2, SNAI2, PLP1, GPM6A, MICU3, MRPL57, EXOSC3, CC2D2A, WDR35, MRPS27, SETD3, NELL2, PRPSAP2,
ADAMTS8, TRABD, ALDH1L2, MCM3AP, MAPK10, R3HDM1, ITGA11, PLXND1, PSMD11, COA7, CISD2, NFKB2, CNTLN, FOXM1, BSN, TOR1B, PDLIM7, CENPK, PLCE1, TECPR1, LOC128031833, IL17RA, EYA3, GNG11, RAB31,
GPRASP3, B3GAT3, RCN1, CACNG2, AFDN, MRO, PICALM, SLC45A4, PRKG1, ATP1A3, PCDHA6, SUGT1, PEA15, DRAM2, KIF23, ZNF492, CSAD, CDK2, TRPM7, KYNU, RGP1, THOC5, ARID4B, NME4, RARG,
PPP2R2A, FRMD6, RPS15A, POM121, SDCBP, TMEM169, RAI1, DYNC2I1, MKRN1, ENSG00000249209, NFXL1, GLRX3, ACSL5, PGAP6, ENSG00000255663, KCND1, KLF11, HTR1A, HOMER1, SGCG, ALKBH1, HABP4, MOBP, POM121C, TRMT1L,
HMGCLL1, WASHC5, C1orf50, EIF2S3B, ARL6, WASHC4, SNX19, ATP6V1G2-DDX39B, CDH12, SERAC1, SLC60A1, KLHL31, EBF3, DNAAF9, COP1, TRPM3, SATL1, DENND1A, ZNF16, BICC1, CECR2, FILIP1L, USP49, PSMA2, VAT1L,
FHIP1A, SNX6, ENSG00000264058, HIVEP3, EIF4H, TFF1, CADPS, RASGRP3, RBM27-POU4F3, MATR3, RAB3C, INPP5A, ZNF687, ARAP2, DCUN1D5, FBH1, UQCC3, CNN3, TMEM263, SLC12A6, DPYSL3, PGS1, TFB2M, DCHS1, CTSZ,
DPH3, HSCB, MYH6, ZCCHC7, PPP1R3C, TAP2, CCDC127, SLC9A6, RNF157, NUMB, TOGARAM1, CALU, ATP1A2, MDGA2, DNA2, ATP5F1E, SCN2A, LONP2, TCEAL7, IDH3B, PLAGL2, NT5C3A, MYBBP1A, SHH, CD320
